Organism: Candida albicans SC5314
Source: Gene Ontology annotations
Aspect: cellular component
Evidence codes: IBA biological aspect of ancestor

Genes annotated directly: part of, IBA (5):
KIS1, CAALFM_C101930WA, KIS2, SNF4, MDG1

GO term: nucleotide-activated protein kinase complex
A protein complex that possesses nucleotide-dependent protein kinase activity. The nucleotide can be AMP (in S. pombe and human) or ADP (in S. cerevisiae).
Identifier: GO:0031588
Parent terms: is a intracellular protein-containing complex; is a protein kinase complex
